Organism: Homo sapiens
Source: Gene Ontology annotations
Aspect: biological process
Evidence codes: IDA direct assay

Genes annotated directly (1):
- CD160 (CD160 molecule): involved in, IDA PMID:18193050

GO term: negative regulation of CD4-positive, alpha-beta T cell costimulation
Any process that stops, prevents or reduces the frequency, rate or extent of CD4-positive, alpha-beta T cell costimulation.
Identifier: GO:1900280
Synonyms: down regulation of CD4-positive, alpha beta T cell costimulation; down-regulation of CD4-positive, alpha beta T cell costimulation; downregulation of CD4-positive, alpha beta T cell costimulation; negative regulation of CD4-positive, alpha beta T cell costimulation
Parent terms: is a regulation of CD4-positive, alpha-beta T cell costimulation; is a negative regulation of T cell costimulation
Regulates: negatively regulates CD4-positive, alpha-beta T cell costimulation
